GO term: multinuclear osteoclast differentiation
Species: Gallus gallus
Database: Gene Ontology annotations
Description: The process in which a relatively unspecialized monocyte acquires the specialized features of a multinuclear osteoclast. An osteoclast is a specialized phagocytic cell associated with the absorption and removal of the mineralized matrix of bone tissue.
Identifier: GO:0072674
Parent terms: is a osteoclast differentiation
Child terms with annotated genes: osteoclast fusion (3)
Aspect: biological process
Evidence codes: IBA biological aspect of ancestor; IEA electronic annotation

Genes annotated directly (2):
- TNFRSF11A (TNF receptor superfamily member 11a): involved in, IBA
- OCSTAMP (osteoclast stimulatory transmembrane protein): involved in, IEA

Further genes annotated to more specific terms (3):
CD81, DCSTAMP, SH3PXD2A
